Set: PMC9385964-Table2.docx-0-AKT1 AKT1
Species: Homo sapiens
Database: Enrichr library Rummagene kinases
Study: PMC9385964
Set type: gene sets mined from supplementary tables of open-access papers
Resource: https://rummagene.com/

Genes (13):
B2M CDK6 DDX3X FAT1 FLT1 FUBP1 HNF1A KLF4 MPL NF2 PIK3CA PTEN SDHA
